# HMG20B (high mobility group 20B)

Organism: Homo sapiens
Source: ChIP-Atlas target genes
Method: ChIP-seq peaks within 1 kb of the transcription start site, averaged over public experiments; at most 1,000 genes are listed

Genes ranked by mean peak score (1000):
PWWP2A, PHF21A, NPAS4, DRAP1, C11orf68, PGK1, TDRKH, FARP2, XKR7, NKX2-3, IQSEC3, S100A12, WDR74, ELOVL1, SNX15, FBXO21, POU5F1, TMEM243, SOWAHC, SEPTIN10, ATXN7L2, MTRNR2L2, GET4, RPS6KL1, LAMP1,
OSBPL11, TBC1D4, HTR5A, THEM6, DCT, SLC45A4, INAFM2, GLRA1, MPZL1, RGMB, SOX2, CELSR3, WASHC2C, MCUB, CCDC88A, MTRNR2L8, EEF1A1, FAM178B, CD1A, POM121, TMEM33, ICE1, NUDT7, COX16, EPHA10,
MSANTD2, CPLX2, ARHGAP24, L1CAM, FAM120B, VEGFA, ZFP69B, IFIT3, TIGAR, CAMSAP2, TMEM181, SPRING1, RNFT2, SARS1, TBC1D31, ACVR2A, BAZ2A, PTK2, RAB37, DLL1, CAPG, GHDC, SIX2, HYAL2, H4C15,
H4C14, PLEKHM3, RAB39A, SIRT4, PPP1R13L, POLR1G, PPP6R1, IMPA2, RFX1, CABYR, TMEM242, FAM53C, CDC25C, GNPNAT1, WASHC2A, LAPTM4A, BLTP3B, H4C12, SLC7A8, FYB2, FNBP1L, RCAN1, YARS1, S100PBP, LRIG3,
RWDD1, PXK, ZMPSTE24, BRD2, TRIM26, FAM111B, SST, BOD1, SLC26A11, SGSH, ID3, CCNC, NEURL2, CTSA, HNRNPD, YBEY, AMDHD2, CYB5R4, LYSET, MOAP1, ZBTB32, QTRT2, CCDC191, TSEN54, CASKIN2,
ZNF668, ZNF646, CAPN10, NR3C1, CADM1, RMC1, SMARCA2, POU5F1B, VIM, HEXA, RBPJ, BARHL1, MBNL1, LGMN, LRP12, MED23, MANSC1, LIX1L, ZNF687, CDC42BPB, SLC7A6, CCL3L3, CCL3L1, CCL3, EXO5,
ACVR1, CACNB1, SNAP25, SIRT1, GCDH, TBL1X, SMARCD3, ANG, FOXA2, ARHGAP45, NFYC, ARL17B, ARL17A, NDUFS7, IFI16, POLDIP3, KMO, FBXO33, CITED4, SNX7, TRIM7, H4C11, TMEM237, VASH1, HPCA,
DNAJB4, SRSF3, ATP5F1E, TENM4, STX16, PEX3, DPY19L4, ADAT2, SLC35F3, E2F6, GRAMD1C, TJP3, FJX1, FOXJ3, NOTCH2NLC, VPS33A, TPM1, KANSL3, AIM2, NUGGC, CCDC59, STAT3, PMVK, MTF2, LRRC7,
COPS4, FUT7, AP5Z1, TTC21A, GORASP1, SRSF7, NBPF1, H4C3, NDUFAF1, MRPS23, NOTCH2NLA, ATR, RHBDD1, TSLIG3B, PRRC2B, MARK1, POLR2J3, MAPK8IP2, SUMF1, RNASE4, ELAC1, MRPL40, HIRA, PRKACA, SLC15A3,
PIK3R3, HBB, KDM1A, NSA2, GFM2, HSP90AB1, FAM228B, NBPF15, IBA57, TXNDC11, CMKLR2, PPARD, DAPK1, CAPS2, OSBPL6, SLC12A5, SCP2, CENPF, TNPO1, GRB7, ERCC3, DCAF10, MOV10, U2SURP, EIF2B3,
SMARCD2, SMAP2, EFCAB14, GPRC5C, IPMK, INO80C, CHGB, ZFP69, USP36, TTC21B, NFE2L2, RPL22, OLIG1, INTS12, GSTCD, TEX2, SASH1, CAP1, IRS1, CNDP2, POLG, PRDX1, LRATD2, EVI5, CALM2,
MSRB3, MACO1, GINS3, LY86, FGA, SNX17, SLA, EIF2B4, GBA1, RMDN2, TNFAIP8, RNF187, TTC3, TWIST2, RBBP5, H2AX, GDAP1L1, TBC1D19, CALM1, NUF2, SRSF6, IL16, PRMT5, MRPL39, TRIM38,
RMND1, DCPH1, TRIM44, RGL2, MAD2L1BP, TSPAN4, TRIB1, PSMA1, ZNF503, CRB1, SULT1A4, SULT1A3, NME1-NME2, NME1, DENND5A, H2AC19, H2AC18, HEATR5A, DDX1, MIA2, TCF12, METTL9, SSTR5, NFKBIA, EIF2S3,
TMEM167B, LHFPL5, PSMD3, SLC43A2, POC1B-GALNT4, PI4K2A, DDAH2, TRAM1L1, INKA2, VWC2L, TCOF1, ZEB1, RAD50, HDGF, G6PC3, ZCCHC3, RLF, NRL, DCAF11, WTAP, SOD2, KIF1B, TBP, PSMB1, CTNNB1,
ZNF124, RTTN, RABGGTA, IRF9, CCN2, UNC80, RARRES1, FAM227B, DTWD1, MRPL44, BCAR3, MAP3K3, GTF3C3, PIKFYVE, ZNF684, STAT1, C2CD5, H3C13, H2BC18, EIF2D, TANK, SEC22B, LGR5, EIPR1, H1-4,
H1-2, TPK1, CYP20A1, ARSB, NFKB1, SAXO2, GAL3ST4, EFL1, HEY1, TMEM9, SLC39A3, MYH11, SERPINB8, RPS7, PTPRN, CHRM4, STMN3, FCRL4, MCOLN1, VPS72, AATF, HEYL, F7, HS3ST2, WDR36,
WDFY1, RPL10A, QRICH1, MITD1, SURF6, SLC25A39, CDIPT, NRSN1, TRAM1, CPPED1, ALKBH3, UBE2Q1, LNPEP, GIMAP4, MMP24, HES3, AURKAIP1, SVBP, ERMAP, TRIT1, NOTCH2, ICAM1, RBM28, C12orf57, RPS20,
TRIP4, SLC44A1, NCOA4, DNAJB5, ROBO1, HEMK2, STX18, CRH, CABLES2, PET117, MNAT1, KAT14, EPB41L5, RAD54L2, TM2D1, RPS6, ESCO2, WDR43, PPIH, DMAP1, SSBP1, WWP1, EEF1AKMT2, VSNL1, IGFBP7,
FRA10AC1, OPA1, ETV4, KDSR, SNX21, PHIP, ZKSCAN2, APOA2, KLHL20, C3orf86P, ATL3, ZNF398, C6orf89, CTNND1, ANK1, BCL2L13, TEFM, S100A13, CHTOP, ANK3, ZBTB7C, GRN, CDC20, ALG10B, CD53,
PABPC4, PALB2, NELFA, DCTN5, MRPS2, PIERCE1, TAF15, RPL15, NKIRAS1, KIAA1586, WIZ, SLC35A3, FAM135A, GRM1, ST3GAL3, SLC25A21, MOB4, MFSD2A, HEY2, TOP3B, PRKRIP1, JRK, CITED2, TIGD2, SP5,
DR1, AXIN2, ASAP1, KPNB1, KCNK13, SLC24A1, INTS14, HMGCR, FBXW5, C8G, CFH, TOR1AIP1, PCID2, CUL4A, COPS7B, TTI2, NUP54, ZNF692, SSBP2, SPTBN1, SOX4, IPO4, CDK5RAP1, MFSD12, FUS,
VGF, RPL23A, AJUBA, VGLL4, HUS1, CLCN7, RNF130, VTN, VIRMA, SARM1, PTPN4, NECTIN3, FBXW2, PGGT1B, ZNF425, UFL1, POGK, MAN2C1, CLN3, TLR1, PUS10, PEX13, NOL8, EIF3F, EIF1AD,
CENPP, BANF1, FRYL, TACO1, H4C4, TRMT61B, RPS8, MRPS31, GALM, FZD1, CDKN2C, PAFAH2, RIOX2, PDK2, COMMD4, RPN2, MROH8, ADAR, YAP1, SPATC1L, KDM3A, H4C2, BSN, KRAS, HIPK1,
RRP15, HDAC2, TRIP12, SRP19, NOTCH2NLB, FBXO36, EBAG9, CD163, NPPB, KIAA0930, AARS2, SPATA2, RAPH1, TRMO, SF3B6, INTS5, GPR39, STK35, GNE, C17orf75, BHLHE40, ACBD6, TMED9, GRAP2, LAMTOR5,
HDAC7, SRP54, PCNA, LYZ, SAYSD1, NDUFAF5, ESF1, RPL5, PTCD1, CPSF4, RAB27B, PGD, ZNF219, SIPA1L2, MRPS18C, HELQ, UBR3, ZNG1E, ZNG1C, WLS, LILRA6, GJA10, DHRS4, MAML3, ABCC6,
RSPO2, RCOR3, PCIF1, ETFBKMT, ATF7IP, TATDN3, SMG8, NSL1, GLRX, COMMD2, SEZ6, LSG1, ARL6IP1, SF3A3, GCFC2, CCSER2, SNRPD1, POLD3, ITPRIP, YBX1, PLXNA2, H3-3B, SCGN, RHEX, RFFL,
H3C15, H3C14, ZBTB22, USP30, CYP4V2, ANKRD36C, UCHL5, RO60, DRAM1, TNFRSF10D, SRRM3, HEXIM1, EN2, TMX3, OSER1, CCDC102B, C19orf53, IST1, PPIP5K2, GPR84, GIN1, RPS26, RCL1, LRPPRC, HAGH,
FAHD1, EPM2A, USPL1, SLC35E2B, SH2B1, MRTFA, HMGB1, H2BC21, H2AC21, H2AC20, CHRNA1, MTRFR, TES, CCAR2, TDP1, R3HCC1, POLR2L, GOSR1, EFCAB11, CCNL1, SIAE, PIP4K2B, GORAB, TUBGCP3, PPP6R3,
GNAL, TRAPPC6B, PPP2R5B, NR5A2, MTCH1, PRLR, NIPSNAP2, LONP2, BPI, ABCC11, ZBTB4, WWOX, SPNS1, POLR2A, OASL, VASP, ATF3, SKIC3, PLGRKT, CHMP4A, ARSK, PAXBP1, HEXB, SLC35D1, PPT1,
POGZ, IMPA1, IL18RAP, DTD2, PEX5, MRPL21, IGHMBP2, MARCHF4, ITGB3BP, EFCAB7, TNRC6B, OGDHL, ACYP2, H4C8, CGGBP1, C3orf38, RFXANK, RAD9A, MFF, GPATCH4, FOSL2, FBRS, BORCS8, CX3CL1, RUVBL1,
IL21R, HAL, TMEM41A, TARDBP, CHD1, ATP2B4, TSR3, GNPTG, FAM133B, MNX1, TAF3, ARL14EP, TIMM13, ASH2L, RPS12, CPNE9, ZNF165, TOMM5, ELK4, EIF4A2, THAP1, SCRT1, SZT2, SEC23A, PUM3,
MRPS15, MED8, KATNA1, INTS10, TRIM74, SNRPB2, MTIF2, LOX, GRB2, CBLL1, RBSN, GTF2B, DUSP6, DNAJC6, COX7A2, CFAP20, PGBD5, SREK1IP1, CWC27, ZNF623, IFFO1, GPR6, TIGD5, PPM1M, GPR18,
EXOSC6, EEF1D, ZNF407, ZC3H6, CTPS1, ZNF41, PPP2R1A, POLR3E, RARS1, PDE1C, GLTPD2, EIF5A2, ZBTB40, ENOSF1, VTA1, TIMM44, PCNX3, NMBR, HNRNPH1, CNPY3, VPS13B, SLC33A1, SERPINB9, TIGD1, SUGCT,
MPLKIP, EIF4E2, SECISBP2L, HNF1A, ATXN2L, ZNF524, TSEN15, TBC1D22A, RESF1, FIZ1, XRN2, TOB2, DYNLT2, FYRD1, SPRY4, PNP, NOL12, ERMARD, SYT7, AAR2, ODC1, EFNA1, BMS1, ATP5MC3, ARHGEF12,
SPATS1, MRPL38, LRRC75B, ASH1L, ANKRD36, HPX, EEFSEC, RELA, DNMT3A, TTYH2, TSC1, TAF13, LUC7L, GFI1B, COPS7A, COA6, AHCTF1, ZNF572, XKR9, UBE2D3, LACTB2, FEM1B, SPRED1, AP1AR, ZNF248,
THUMPD1, SLC35B1, SIDT2, SCAMP5, RBBP8, SNAI2, IDH1, CYCS, RBM34, HERPUD1, TPRA1, SLC7A6OS, PRMT7, MYCL, DISC1, AGT, ZFP1, TMA16, AHCY, XRN1, ITGA3, CCDC106, ZNG1F, ASF1A, ABCB10,
TBPL1, RBM45, RAP2A, PPOX, IGF2R, HMGN2, GGA1, DCTN6, ATF4, UQCC2, RAB34, NDUFS3, KBTBD4, DCP1A, PXMP2, POLE, LRRC8A, KYAT1, FASTKD1, EHMT2, C2, AP3B1, TUBB4B, SRI, NOL7,
FRG1, BUD13, UROD, PRDM15, HNRNPA2B1, HECTD3, CBX3, ALG10, URGCP, UBE2D4, NGEF, LFNG, GZMA, COMMD1, C4B_2, C4B, PSMB5, UQCC6, SUPT3H, FAF1, CAPNS1, TRIM25, TMEM170A, KIAA1958, HNRNPC,
HSDL2-AS1, ARID1A, HSCB, DSP, CHEK2, AP3S2, TTC32, PPARGC1A, LBR, KDM8, KCNQ4, DOCK8, CNTNAP3, ZMYND12, PPCS, P3H1, LZTR1, CD164, CCDC30, TBCC, BICRAL, ACTR3, ZNF860, TRAF2, SLC25A4,
SDCBP, SCAND1, PLEKHA8, OSBPL10, IL1RAP, IFNAR1, FIGNL2, VPS4A, RBL1, NUDT15, MYH14, ADGRL1, UGGT1, SOX13, NEK2, HPS5, GTF2H1, BRWD1, ZFAND3, NDUFAF4, KRR1, KLHL32, CLDN23, ZBTB37, SLC35B2
